Gene list: GOBP_NEGATIVE_REGULATION_OF_REGULATORY_T_CELL_DIFFERENTIATION
Species: Homo sapiens
Database: MSigDB 2026.2.Hs, GO biological process
Description: negative regulation of regulatory T cell differentiation
Exact source: GO:0045590

Members (21):
CTLA4, IRF1, LAG3, MDK, MIR21, MIR30B, PSMA1, PSMA2, PSMA3, PSMA4, PSMA5, PSMA6, PSMA7, PSMB1, PSMB10, PSMB2, PSMB3, PSMB4, PSMB8, PSMB9, TNFSF4
